Organism: Danio rerio
Source: FishEnrichr library GO Biological Process GeneRIF
Set type: genes linked to the term through PubMed papers that mention both

Genes (11):
mef2ca wnt9a sp7 wnt5b pth4 wls cyp26b1 gpc4 192346 ihha ctsk

Gene list: regulation of osteoblast differentiation (GO:0045667)
